tinea unguium
Homo sapiens, Harmonizome dataset DISEASES Text-mining Gene-Disease Association Evidence Scores

A dermatophytosis that results_in fungal infection located_in nail, has_material_basis_in Ascomycota fungi that belong to a group called dermatophytes, which cause separation of the nail plate from the nail bed and has_symptom thickening of subungueal area. Sometimes, white islands are seen on the external nail plates. These gradually coalesce until the entire nail plate is involved. (Human Disease Ontology, DOID_13074)

Set type: disease
Association: gene-disease associations from automated text-mining of biomedical literature
Measurement: association by text-mining

Genes (4):
SUB1 OR10R2 CBS PPIG
